Organism: Mus musculus
Source: Gene Ontology annotations
Aspect: biological process
Evidence codes: ISS sequence or structural similarity

Genes annotated directly (1):
- Ptprf: involved in, ISS

GO term: negative regulation of receptor binding
Any process that stops, prevents or reduces the frequency, rate or extent of a protein or other molecule binding to a receptor.
Identifier: GO:1900121
Synonyms: down regulation of receptor binding; down-regulation of receptor binding; downregulation of receptor binding
Parent terms: is a negative regulation of protein binding; is a regulation of receptor binding
